# GO0007168 receptor guanylyl cyclase signaling pathway

Organism: Mus musculus
Source: miEAA, miRWalk GO mature

microRNAs (3):
mmu-miR-149-5p, mmu-miR-1a-3p, mmu-miR-541-5p
